Set: PMC2889938__F2
Species: Homo sapiens
Database: Harmonizome dataset PFOCR Pathway Figure Associations 2024
Description: Target gene regulatory network, NFKB/RelA:P50 (Pathway Figure Optical Character Recognition, )
Study: PMC2889938
Link: https://pfocr.wikipathways.org/figures/PMC2889938__F2.html
Set type: pathway
Association: protein-pathway associations extracted from figures in published literature
Measurement: association by literature curation

Genes (48):
BCL2 BCL2L1 BIRC3 CCL11 CCL19 CCL3 CD69 CSF2 CXCL1 CXCL2 CXCL5 CXCL9 F3 FAS FN1 GBP1 HLA-DMB ICAM1 IL10 IL15 IL15RA IL1B IL23A IL2RA IL6
IRF1 IRF7 JUNB LTB MMP9 MYC NFKB1 NFKBIA PTK2 PTPN13 RELA RELB SELP SLC11A2 SMAD7 SOCS3 STAT4 TAP1 TGFB1 TIMP1 TNF VCAM1 YY1
